Transcription factor: AKNA (AT-hook transcription factor)
Species: Homo sapiens
Database: ChEA3 tissue library, endocrine glands
Content: genes co-expressed with the factor in samples of this tissue

Co-expressed genes (300):
GPR174, PTPRC, ARHGAP45, TRAJ3, RP11-402J7.2, IKZF1, DOCK2, IGHJ3P, CIITA, TRAJ12, P2RY10, TRAJ26, NPAP1P4, UBASH3A, TRAJ7, TRAJ10, ITGA4, TRAJ19, TRAJ22, TRAJ28, TRAJ18, NLRC5, TRAJ33, RPL32P1, TRAJ31,
DOCK10, TRAJ13, ADCY7, TRAJ20, TOMM20P2, TRAJ14, TRAJ38, DTHD1, IL16, TRAJ11, ADAM28, IL10RA, WDFY4, TRAJ17, ZAP70, TRAJ32, TRAJ6, CCR2, TRAJ44, CCR7, TRAJ24, E2F3P1, ASS1P1, TRAJ39, BNIP3P41,
STK10, ARHGAP30, CXCR6, LRRC18, TRAJ4, INPP5D, HLA-DQA1, TRAJ1, CYTIP, GAPT, LCK, SIT1, IKZF3, KRT17P8, MTND5P5, TRAJ16, TRAJ27, TRBJ1-5, CLEC2D, TRAJ36, EVL, ATP2A3, RP11-444B24.2, PTGDR, ITGAL,
CR2, RP11-34E5.4, TRAJ9, GVINP1, TIGIT, ZNF831, AC013264.1, TRAJ23, TRBJ1-2, TRIM22, TRAJ29, TRBC1, CARD11, TCF7, NAPSB, MS4A1, CENPUP2, TRAF5, CSF2RB, TRAJ30, TRAJ42, CORO1A, ITGB2, TRBJ1-3, PIK3CG,
GBP5, TRAJ5, CTLA4, RP11-1094M14.8, HSF5, TRAJ21, SH2D1A, KLRB1, IGKV1-12, AOAH, FCRL5, ANKRD44, IGKV3-20, PIK3AP1, AC017035.2, ANKRD36BP2, RASAL3, CD3D, IRF4, TNFSF8, RP11-452D12.1, GPA33, RP11-686D22.10, BIRC3, CTB-133G6.1,
CD79B, LCP1, TRAF3IP3, GFI1, TMEM14EP, TRAJ8, TRAJ37, RASSF2, CD2, PRKCB, TRAJ25, FMNL3, GOLGA5P1, FAM30B, TRBC2, FCGR2C, TRBJ1-6, ITGB7, TRAJ35, CD5, HLA-DRA, IGHJ2P, JCHAIN, PDE7A, IL2RG,
TMC8, TRAJ48, S1PR4, STK17B, ERAP2, PARP14, TRAJ46, PZP, STAP1, CXorf65, TRAJ43, IGHV3-30, CERKL, CARMIL2, ETS1, U51561.1, FCRL3, FCMR, ATM, XAF1, MYCBP2, CD19, RP11-203M5.6, IL21R, IGHV3-23,
CCDC88C, TRAV8-6, DOCK11, LTB, IGHV4-39, YES1P1, CLEC4F, CLEC10A, ANKRD30BL, SORL1, CD3E, IGHM, TRAJ50, HLA-DPA1, ANKRD36, RIPOR2, RASA3, KIF21B, HLA-DPB1, HLA-DOB, IGKV3-11, IGKV1D-39, TRBV19, TRANK1, RP11-501M7.1,
WARS1, CD37, TRBJ1-4, TRAV23DV6, P2RX5, APOL3, BCL11B, TBC1D10C, HLA-F, FCRL4, HLA-DOA, TRGC1, NCKAP1L, HLA-DQB1, MX2, TMC2, IGHV3-21, IGHEP2, OR52U1P, IGHV3-33, CH17-224D4.1, APOL4, EDDM3CP, RPL5P13, TAGAP,
HCLS1, APOL6, UBD, GZMK, TRAJ2, IGKV6D-21, TRAJ40, CTSS, TRAJ34, ARHGAP15, COX6CP17, TNFRSF1B, BTN3A1, SP100, PARP15, RIMBP3, IGHG4, IGHV1-3, FGL2, RABGAP1L, IL2RB, IGKV2-28, JAML, OSBPL10, ZDHHC4P1,
ARRB1, MTND4P23, ANKRD36C, IGHV1-69-2, SASH3, MAPKAPK5, ITGAX, ARHGAP4, TRBJ1-1, BTLA, LYST, CCL19, SMG1P1, TRAJ45, DNAH1, IGKV4-1, IGKV1-5, PRKCH, IGHV4-59, TAS2R41, LY9, GPRIN3, ADGB, PEBP1P3, TRAV3,
IGHJ5, RP5-1063M23.3, ST20, TRAV2, GPR52, FAM30C, IL7R, FCRL1, ZNF780B, CTSC, INPP4A, IGKC, RP11-383F6.1, TRAV41, TNRC6B, FCRL6, FAM78A, SAMHD1, STAT2, IGHV3-53, PREX1, NCBP3, IGHV3-74, CTD-2117L12.3, MTCO2P33
